GO term: asynchronous neurotransmitter secretion
Species: Danio rerio
Database: Gene Ontology annotations
Description: Release of neurotransmitter at the synapse that persists for tens to hundreds of milliseconds after action potential invasion.
Identifier: GO:0071912
Parent terms: is a neurotransmitter secretion
Aspect: biological process
Evidence codes: IMP mutant phenotype

Genes annotated directly (1):
- syt7b (synaptotagmin VIIb): acts upstream of or within, IMP PMID:20643933
